Relations of Homo sapiens IL16 in curated interaction databases, through Pathway Commons

IL16 interacts with ANXA6 (IntAct/BioGRID) [PMID 32296183]; ATN1 (IntAct) [PMID 32814053]; BAG6 (IntAct) [PMID 32814053]; BLZF1 (IntAct/BioGRID) [PMID 32296183]; BOLA2 (BioGRID) [PMID 32296183]; BOLA2B (BioGRID) [PMID 32296183]; CALCOCO2 (IntAct/BioGRID) [PMID 32296183]; CAMK1 (IntAct/BioGRID) [PMID 28514442, 32296183, 33961781]; CARD10 (IntAct/BioGRID) [PMID 32296183]; CASP3 (HPRD) [PMID 10479680]; CCDC184 (IntAct/BioGRID) [PMID 32296183]; CCDC33 (BioGRID) [PMID 32296183]; CD4 (DIP/BioGRID/HPRD) [PMID 1851800, 7910967]; CDK1 (BioGRID/HPRD) [PMID 12450396]; CEP72 (IntAct/BioGRID) [PMID 32296183]; COL26A1 (IntAct) [PMID 32814053]; CRYAA (IntAct) [PMID 32814053]; CSNK2A1 (BioGRID/HPRD) [PMID 12450396]; CSNK2A2 (HPRD) [PMID 12450396]; CYSRT1 (IntAct/BioGRID) [PMID 32296183]; DMRTB1 (BioGRID/HPRD) [PMID 16189514, 19060904]; DMWD (IntAct) [PMID 32814053]; DUSP7 (IntAct/BioGRID) [PMID 32296183]; DYNC1H1 (IntAct) [PMID 32814053]; EFEMP2 (IntAct/BioGRID/HPRD) [PMID 16189514, 32296183].
IL16 interacts with EWSR1 (BioGRID) [PMID 24999758]; F13A1 (IntAct) [PMID 32814053]; FAM124A (IntAct/BioGRID) [PMID 32296183]; FBXL13 (BioGRID) [PMID 29348145]; FHL2 (IntAct/BioGRID) [PMID 32296183]; FHL5 (IntAct/BioGRID) [PMID 32296183]; FTO (IntAct/BioGRID) [PMID 32296183]; GABPB1 (IntAct/BioGRID) [PMID 19060904, 32296183]; GFAP (IntAct) [PMID 32814053]; GIPC1 (IntAct) [PMID 32814053]; GOLGA2 (IntAct/BioGRID) [PMID 32296183]; GOLGA6L9 (IntAct/BioGRID) [PMID 32296183]; GRIN2A (HPRD) [PMID 10479680]; GRIN2B (HPRD) [PMID 10479680]; GRIN2C (HPRD) [PMID 10479680]; GRIN2D (HPRD) [PMID 10479680]; GRN (IntAct) [PMID 32814053]; HDAC3 (BioGRID) [PMID 18097041]; HOMEZ (BioGRID) [PMID 32296183]; HOOK2 (IntAct/BioGRID) [PMID 32296183]; HSF2BP (IntAct/BioGRID) [PMID 32296183]; HSPA8 (BioGRID) [PMID 18097041]; HSPB1 (IntAct) [PMID 32814053]; HTT (IntAct) [PMID 32814053]; JAKMIP1 (IntAct/BioGRID) [PMID 32296183].
IL16 interacts with KANK2 (IntAct/BioGRID) [PMID 32296183]; KCNA3 (HPRD) [PMID 10479680]; KCND1 (HPRD) [PMID 10479680]; KCND2 (HPRD) [PMID 10479680]; KCNJ10 (HPRD) [PMID 10479680]; KCNJ15 (HPRD) [PMID 10479680]; KCNJ2 (HPRD) [PMID 10479680]; KCNJ4 (HPRD) [PMID 10479680]; KCTD9 (IntAct/BioGRID) [PMID 32296183]; KDM1A (IntAct/BioGRID) [PMID 23455924]; KIF16B (IntAct/BioGRID) [PMID 32296183]; KIF1B (IntAct) [PMID 32814053]; KIFC3 (IntAct/BioGRID) [PMID 32296183]; KLF11 (IntAct) [PMID 32814053]; KLK6 (IntAct) [PMID 32814053]; KRT31 (IntAct/BioGRID) [PMID 32296183]; KRT86 (IntAct/BioGRID) [PMID 32296183]; KRTAP1-1 (IntAct/BioGRID) [PMID 32296183]; KRTAP1-3 (IntAct/BioGRID) [PMID 32296183]; KRTAP10-8 (IntAct/BioGRID) [PMID 32296183]; KRTAP3-1 (IntAct/BioGRID) [PMID 32296183]; L3MBTL3 (IntAct/BioGRID) [PMID 32296183]; LGALS14 (IntAct/BioGRID) [PMID 32296183]; LMNA (IntAct) [PMID 32814053]; LMO3 (IntAct/BioGRID) [PMID 32296183].
IL16 interacts with LNX1 (IntAct/BioGRID) [PMID 32296183]; LNX2 (BioGRID) [PMID 21516116]; MBD3L1 (IntAct/BioGRID) [PMID 32296183]; MID2 (IntAct/BioGRID) [PMID 32296183]; MIER2 (IntAct/BioGRID) [PMID 32296183]; MTUS2 (IntAct/BioGRID) [PMID 32296183]; MYC (IntAct) [PMID 21150319]; MYOG (IntAct/BioGRID) [PMID 32296183]; NEFL (IntAct) [PMID 32814053]; NOXA1 (IntAct/BioGRID) [PMID 32296183]; NPB (IntAct/BioGRID) [PMID 28514442]; NRBP2 (IntAct/BioGRID) [PMID 28514442]; NTAQ1 (IntAct/BioGRID) [PMID 32296183]; OIP5 (IntAct/BioGRID) [PMID 32296183]; PDLIM7 (IntAct/BioGRID) [PMID 32296183]; PFDN5 (IntAct/BioGRID) [PMID 32296183]; PICK1 (IntAct/BioGRID) [PMID 32296183]; PPP1R12A (BIND/BioGRID/HPRD) [PMID 12923170]; PPP1R12B (BIND/BioGRID/HPRD) [PMID 12923170]; PPP1R12C (BIND/BioGRID/HPRD) [PMID 12923170]; PPP1R16A (IntAct/BioGRID) [PMID 32296183]; PRDM6 (IntAct/BioGRID) [PMID 32296183]; PRNP (BioGRID) [PMID 36543142]; PRPS1 (IntAct) [PMID 32814053]; PRR13 (IntAct/BioGRID) [PMID 32296183].
IL16 interacts with PSTPIP1 (IntAct/BioGRID) [PMID 32296183]; RAPGEF2 (BioGRID) [PMID 32296183]; RBCK1 (IntAct/BioGRID) [PMID 32296183]; RNF11 (IntAct) [PMID 32814053]; RNF144B (BioGRID) [PMID 32296183]; RNF169 (IntAct/BioGRID) [PMID 28514442, 33961781]; SERTAD3 (IntAct/BioGRID) [PMID 32296183]; SMARCA2 (BioGRID) [PMID 31753913]; SMARCB1 (IntAct/BioGRID) [PMID 32296183]; SNU13 (IntAct/BioGRID) [PMID 30021884]; SOHLH1 (IntAct/BioGRID) [PMID 32296183]; SPRED1 (IntAct/BioGRID) [PMID 32296183, 32814053]; SUV39H1 (IntAct/BioGRID) [PMID 23455924]; TEPSIN (IntAct/BioGRID) [PMID 32296183]; TFIP11 (IntAct/BioGRID) [PMID 21516116, 32296183]; TRIB3 (IntAct/BioGRID) [PMID 32296183]; TRIM23 (IntAct/BioGRID) [PMID 32296183]; TRIM27 (IntAct/BioGRID) [PMID 32296183]; TRIM42 (IntAct/BioGRID) [PMID 32296183]; TRIP6 (IntAct/BioGRID) [PMID 21516116]; UBXN11 (IntAct/BioGRID) [PMID 32296183]; UCHL1 (BioGRID) [PMID 32120844]; USHBP1 (IntAct/BioGRID/HPRD) [PMID 16189514, 32296183]; VIRMA (BioGRID) [PMID 29507755]; WFS1 (IntAct) [PMID 32814053].
IL16 interacts with WWTR1 (IntAct/BioGRID) [PMID 32296183]; ZBTB39 (IntAct/BioGRID) [PMID 32296183]; ZIM2 (IntAct/BioGRID) [PMID 32296183]; ZNF143 (IntAct/BioGRID) [PMID 32296183]; ZNF148 (IntAct/BioGRID) [PMID 28514442, 33961781]; ZNF165 (IntAct/BioGRID) [PMID 32296183]; ZNF474 (IntAct/BioGRID) [PMID 32296183]; ZNF526 (IntAct/BioGRID) [PMID 32296183]; ZNF572 (IntAct/BioGRID) [PMID 32296183]; ZNF581 (IntAct/BioGRID) [PMID 32296183]; ZNF620 (IntAct/BioGRID) [PMID 32296183]; ZNF774 (IntAct/BioGRID) [PMID 32296183]; ZNF777 (IntAct/BioGRID) [PMID 32296183]; ZNF835 (IntAct/BioGRID) [PMID 32296183]; ZNRD2 (BioGRID/HPRD) [PMID 16189514]; ZRANB1 (IntAct/BioGRID) [PMID 32296183].